# RNA polymerase II CTD heptapeptide repeat kinase activity

Organism: Candidozyma auris
Source: Gene Ontology annotations
Aspect: molecular function
Evidence codes: IEA electronic annotation

Catalysis of the reaction: ATP + RNA polymerase II large subunit CTD heptapeptide repeat (consensus YSPTSPS) = ADP + H+ + phosphorylated RNA polymerase II.

Genes annotated directly (1):
- B9J08_004369: enables, IEA

Further genes annotated to more specific terms (2):
B9J08_000171 B9J08_004340

Identifier: GO:0008353
Synonyms: RNA polymerase II carboxy-terminal domain kinase activity
Parent terms: is a protein serine/threonine kinase activity; is a RNA polymerase II CTD heptapeptide repeat modifying activity
Child terms with annotated genes: RNA polymerase II CTD heptapeptide repeat S5 kinase activity (2)
